Organism: Mus musculus
Source: miEAA, GO Annotations indirect mature

microRNAs (6):
mmu-miR-495-3p, mmu-miR-1192, mmu-miR-466i-3p, mmu-miR-34b-5p, mmu-miR-362-3p, mmu-miR-329-3p

microRNA set: FACT complex (GO:0035101)
